Organism: Homo sapiens
Source: miEAA, Cellular miRNAome Highly expressed mature

microRNAs (10):
- hsa-let-7a-5p
- hsa-let-7b-5p
- hsa-miR-100-5p
- hsa-miR-10b-5p
- hsa-miR-181a-5p
- hsa-miR-21-5p
- hsa-miR-22-3p
- hsa-miR-222-3p
- hsa-miR-26a-5p
- hsa-miR-92a-3p

microRNA set: Highly expressed in Fibroblast breast
